Gene list: Apraxia of Phonation
Species: Homo sapiens
Database: Enrichr library DisGeNET
Set type: genes associated with a disease
Resource: https://www.disgenet.org

Genes (10):
APOE, BCL11A, FOXP2, GALT, GRIN2A, MAPT, PACS1, RAI1, SQSTM1, SRPX2
